Organism: Arabidopsis thaliana
Source: Gene Ontology annotations
Aspect: biological process
Evidence codes: IBA biological aspect of ancestor; IDA direct assay; IEA electronic annotation; IEP expression pattern; IMP mutant phenotype

Genes annotated directly (10):
- RBP47B (RNA-binding protein 47B): acts upstream of or within, IEP PMID:29618637
- AT3G25150 (Nuclear transport factor 2 (NTF2) family protein with RNA binding (RRM-RBD-RNP motifs) domain-containing protein): involved in, IDA PMID:38136569; IEA
- AT3G14100 (RNA-binding (RRM/RBD/RNP motifs) family protein): acts upstream of or within, IDA PMID:24469793
- AT5G48650 (Nuclear transport factor 2 (NTF2) family protein with RNA binding (RRM-RBD-RNP motifs) domain-containing protein): involved in, IEA
- AT1G13730 (Nuclear transport factor 2 (NTF2) family protein with RNA binding (RRM-RBD-RNP motifs) domain-containing protein): involved in, IDA PMID:38136569; IEA
- AT2G03640 (Nuclear transport factor 2 (NTF2) family protein with RNA binding (RRM-RBD-RNP motifs) domain-containing protein): involved in, IDA PMID:38136569; IEA
- AT1G69250 (Nuclear transport factor 2 (NTF2) family protein with RNA binding (RRM-RBD-RNP motifs) domain-containing protein): involved in, IDA PMID:38136569
- AT5G60980 (Nuclear transport factor 2 (NTF2) family protein with RNA binding (RRM-RBD-RNP motifs) domain-containing protein): involved in, IDA PMID:38136569; IEA
- AT5G43960 (Nuclear transport factor 2 (NTF2) family protein with RNA binding (RRM-RBD-RNP motifs) domain-containing protein): involved in, IDA PMID:38136569; IEA
- AN (NAD(P)-binding Rossmann-fold superfamily protein): acts upstream of or within, IMP PMID:28659951 | involved in, IBA

Genes annotated directly: involved in, IBA (12):
DCP5-L, AT4G19360, AT5G54920, AT4G19340, CID3, AT3G61240, DCP5, CID4, RH8, AT4G19275, AT2G45810, AT4G19260

GO term: cytoplasmic stress granule assembly
The aggregation, arrangement and bonding together of proteins and RNA molecules to form a cytoplasmic stress granule.
Identifier: GO:0034063
Parent terms: is a membraneless organelle assembly
